Organism: Homo sapiens
Source: CellMarker 2.0
Tissue: Pancreatic acinar tissue
Condition: normal

Marker genes (1):
- CXCR4 (C-X-C motif chemokine receptor 4): experiment (PMID 17328838)

Cell type: Endocrine progenitor cell, Pancreatic acinar tissue
Papers: Isolation and characterization of human CXCR4-positive pancreatic cells. Folia biologica 2007 (PMID 17328838)
